microRNA set: HOXD12
Species: Homo sapiens
Database: miEAA, miRTarBase mature

microRNAs (22):
- hsa-miR-7975
- hsa-miR-5571-3p
- hsa-miR-140-5p
- hsa-miR-495-3p
- hsa-miR-384
- hsa-miR-203a-5p
- hsa-miR-6718-5p
- hsa-miR-216b-5p
- hsa-miR-3119
- hsa-miR-3606-3p
- hsa-miR-218-1-3p
- hsa-miR-513a-3p
- hsa-miR-5688
- hsa-miR-7-2-3p
- hsa-miR-513c-3p
- hsa-miR-203b-5p
- hsa-miR-3685
- hsa-miR-4762-5p
- hsa-miR-302c-5p
- hsa-miR-4460
- hsa-miR-552-5p
- hsa-miR-7-1-3p
